positive regulation of tolerance induction to self antigen
Rattus norvegicus, Gene Ontology annotations

Any process that activates or increases the frequency, rate, or extent of tolerance induction to self antigen.

Identifier: GO:0002651
Synonyms: up regulation of tolerance induction to self antigen; up-regulation of tolerance induction to self antigen; upregulation of tolerance induction to self antigen
Parent terms: is a positive regulation of tolerance induction; is a regulation of tolerance induction to self antigen
Regulates: positively regulates tolerance induction to self antigen
Aspect: biological process
Evidence codes: ISO sequence orthology

Genes annotated directly (1):
- Tgfbr2 (transforming growth factor, beta receptor 2): acts upstream of or within, ISO
